Gene set: TAPT1-AS1
Species: Homo sapiens
Database: Enrichr library lncHUB lncRNA Co-Expression
Set type: genes whose expression correlates most with the named gene across public RNA-seq samples
Resource: https://amp.pharm.mssm.edu/lnchub/

Genes (100):
RPS21 ZNF581 RPL18 SMIM26 SFXN4 UQCC3 MRPL52 PMFBP1 RPL35 NDUFA3 RPLP2 POLR1H QTGAL NAA38 RPP21 RPL29 DNLZ RPL38 RBIS LENG1 BCL7C LAMTOR4 MYL5 ELOB C11orf98
CCDC12 MCMDC2 RAD9A CCDC142 NR2C2AP RPL37A NOSIP GEMIN7 NDUFAF8 LBHD1 MRPL27 BOLA2-SMG1P6 PET100 ZNF524 LSMEM2 SNRPD2 MRPL54 TEN1 GADD45GIP1 RPP25L TOMM20L FAM174C PPCDC ETV2 RPL39
CHCHD1 CCDC73 ROMO1 RPS19 RPL27A EXOSC1 SDHAF1 RPS11 NTHL1 PFDN4 SETD6 ZNHIT2 ATP5MJ SELENOH RPL28 MCRIP2 MRPL23 NBEAL1 CARD9 RPL36 RPL14 OXLD1 UXT PTTG2 METTL26
MZT2A TIMM9 LENG9 ATP5F1E SLA2 RPL34 ATP5F1D BOLA2B MRPL53 APRT PPP1R35 RPS9 ATP5ME PUSL1 COMMD6 ATG10 SAC3D1 ZNF593 PAM16 ACOT8 CHCHD5 RPL36A RPL21 SURF2 ZNF394
